Disease: autosomal recessive hypophosphatemic rickets
Species: Mus musculus
Database: Alliance of Genome Resources disease annotations
Description: A rickets that has material basis in autosomal recessive inheritance mutation in the DMP1 gene and is characterized by hypophosphatemia, rickets and/or osteomalacia and slow growth.
Identifier: DOID:0050949
Synonyms: DMP1-RELATED CONDITION; recessive hypophosphatemic rickets
Parent terms: is a autosomal recessive disease; is a Familial Hypophosphatemic Rickets
Evidence codes: IEA electronic annotation; TAS traceable author statement

Associated genes (2):
- Dmp1 (dentin matrix protein 1): implicated, TAS (Dmp1<tm1Mis>) PMID:21542006
- Fgf23 (fibroblast growth factor 23): implicated via orthology, IEA based on FGF23 (Hsa)
